Organism: Sus scrofa
Source: Gene Ontology annotations
Aspect: biological process
Evidence codes: IEA electronic annotation

Genes annotated directly (1):
- JMJD6 (jumonji domain containing 6, arginine demethylase and lysine hydroxylase): involved in, IEA

GO term: negative regulation of protein homooligomerization
Any process that stops, prevents, or reduces the frequency, rate or extent of protein homooligomerization.
Identifier: GO:0032463
Synonyms: down regulation of protein homooligomerization; down-regulation of protein homooligomerization; downregulation of protein homooligomerization
Parent terms: is a negative regulation of protein oligomerization; is a regulation of protein homooligomerization
Regulates: negatively regulates protein homooligomerization
